Organism: Homo sapiens
Source: Harmonizome dataset Rummagene Transcription Factor Associations 2026
Set type: transcription factor
Association: gene-transcription factor associations from automated text-mining of biomedical literature
Measurement: association by text-mining

Genes (133):
- GTF2B (general transcription factor IIB)
- CDC123 (cell division cycle 123)
- DNAJC7 (DnaJ heat shock protein family (Hsp40) member C7)
- THOC7 (THO complex subunit 7)
- LASP1 (LIM and SH3 protein 1)
- MAP7D1 (MAP7 domain containing 1)
- MTDH (metadherin)
- EIF4A3 (eukaryotic translation initiation factor 4A3)
- ILK (integrin linked kinase)
- RBBP6 (RB binding protein 6, ubiquitin ligase)
- PAPOLA (poly(A) polymerase alpha)
- SLK (STE20 like kinase)
- PSMD1 (proteasome 26S subunit, non-ATPase 1)
- CCNI (cyclin I)
- MIDN (midnolin)
- LIX1L (limb and CNS expressed 1 like)
- KRCC1 (lysine rich coiled-coil 1)
- CNN2 (calponin 2)
- WDR26 (WD repeat domain 26)
- CTCF (CCCTC-binding factor)
- ACAT1 (acetyl-CoA acetyltransferase 1)
- CCND2 (cyclin D2)
- POLR2M (RNA polymerase II subunit M)
- ERBIN (erbb2 interacting protein)
- UBE2V1 (ubiquitin conjugating enzyme E2 V1)
- SPIN1 (spindlin 1)
- DNAJC10 (DnaJ heat shock protein family (Hsp40) member C10)
- HNRNPA3 (heterogeneous nuclear ribonucleoprotein A3)
- HNRNPH2 (heterogeneous nuclear ribonucleoprotein H2)
- RAD21 (RAD21 cohesin complex component)
- ZMYND11 (zinc finger MYND-type containing 11)
- CRTAP (cartilage associated protein)
- SNAI2 (snail family transcriptional repressor 2)
- CDV3 (CDV3 homolog)
- LSM12 (LSM12 homolog)
- YWHAB (tyrosine 3-monooxygenase/tryptophan 5-monooxygenase activation protein beta)
- PSMA7 (proteasome 20S subunit alpha 7)
- PDCD5 (programmed cell death 5)
- PABPN1 (poly(A) binding protein nuclear 1)
- PTOV1 (PTOV1 extended AT-hook containing adaptor protein)
- CNOT1 (CCR4-NOT transcription complex subunit 1)
- CXXC1 (CXXC finger protein 1)
- HIPK2 (homeodomain interacting protein kinase 2)
- CTDSP1 (CTD small phosphatase 1)
- SMO (smoothened, frizzled class receptor)
- RRP1 (ribosomal RNA processing 1)
- GNG5 (G protein subunit gamma 5)
- RERE (arginine-glutamic acid dipeptide repeats)
- OCIAD1 (OCIA domain containing 1)
- HIC1 (HIC ZBTB transcriptional repressor 1)
- FAM120A (family with sequence similarity 120 member A)
- DDB1 (damage specific DNA binding protein 1)
- UBE2E3 (ubiquitin conjugating enzyme E2 E3)
- DNTTIP2 (deoxynucleotidyltransferase terminal interacting protein 2)
- PPP1CA (protein phosphatase 1 catalytic subunit alpha)
- KLHDC2 (kelch domain containing 2)
- ZC3H15 (zinc finger CCCH-type containing 15)
- HNRNPUL1 (heterogeneous nuclear ribonucleoprotein U like 1)
- HNRNPLL (heterogeneous nuclear ribonucleoprotein L like)
- EIF4G3 (eukaryotic translation initiation factor 4 gamma 3)
- TCEA1 (transcription elongation factor A1)
- GSK3A (glycogen synthase kinase 3 alpha)
- KLHL9 (kelch like family member 9)
- GNG12 (G protein subunit gamma 12)
- SHOC2 (SHOC2 leucine rich repeat scaffold protein)
- NDUFS2 (NADH:ubiquinone oxidoreductase core subunit S2)
- ELK3 (ETS transcription factor ELK3)
- PCM1 (pericentriolar material 1)
- NUCKS1 (nuclear casein kinase and cyclin dependent kinase substrate 1)
- PTCH1 (patched 1)
- PAFAH1B2 (platelet activating factor acetylhydrolase 1b catalytic subunit 2)
- SP1 (Sp1 transcription factor)
- SMARCA4 (SWI/SNF related BAF chromatin remodeling complex subunit ATPase 4)
- SKAP2 (src kinase associated phosphoprotein 2)
- PSMC2 (proteasome 26S subunit, ATPase 2)
- KMT5A (lysine methyltransferase 5A)
- LARP4B (La ribonucleoprotein 4B)
- ADNP (activity dependent neuroprotector homeobox)
- BPTF (bromodomain PHD finger transcription factor)
- USP47 (ubiquitin specific peptidase 47)
- PICALM (phosphatidylinositol binding clathrin assembly protein)
- FAM193A (family with sequence similarity 193 member A)
- PDS5A (PDS5 cohesin associated factor A)
- UBE4B (ubiquitination factor E4B)
- UBE2I (ubiquitin conjugating enzyme E2 I)
- SNX4 (sorting nexin 4)
- CDK6 (cyclin dependent kinase 6)
- SMARCE1 (SWI/SNF related BAF chromatin remodeling complex subunit E1)
- VCP (valosin containing protein)
- BZW1 (basic leucine zipper and W2 domains 1)
- ANP32A (acidic nuclear phosphoprotein 32 family member A)
- UTP3 (UTP3 small subunit processome component)
- CUL1 (cullin 1)
- EIF3G (eukaryotic translation initiation factor 3 subunit G)
- MTREX (Mtr4 exosome RNA helicase)
- ATF7IP (activating transcription factor 7 interacting protein)
- MAP4 (microtubule associated protein 4)
- GALNT1 (polypeptide N-acetylgalactosaminyltransferase 1)
- CPD (carboxypeptidase D)
- SYNCRIP (synaptotagmin binding cytoplasmic RNA interacting protein)
- H1-0 (H1.0 linker histone)
- GPBP1 (GC-rich promoter binding protein 1)
- MAPRE2 (microtubule associated protein RP/EB family member 2)
- HDGF (heparin binding growth factor)
- GOLGA7 (golgin A7)
- ATXN2L (ataxin 2 like)
- HMGN1 (high mobility group nucleosome binding domain 1)
- PTBP3 (polypyrimidine tract binding protein 3)
- BAZ1B (bromodomain adjacent to zinc finger domain 1B)
- ESF1 (ESF1 nucleolar pre-rRNA processing protein)
- PITPNA (phosphatidylinositol transfer protein alpha)
- DNMT3A (DNA methyltransferase 3 alpha)
- GINS4 (GINS complex subunit 4)
- RAP1A (RAP1A, member of RAS oncogene family)
- NONO (non-POU domain containing octamer binding)
- MTSS2 (MTSS I-BAR domain containing 2)
- ANKRD17 (ankyrin repeat domain 17)
- PDHB (pyruvate dehydrogenase E1 subunit beta)
- PUM2 (pumilio RNA binding family member 2)
- CLINT1 (clathrin interactor 1)
- ATP5PF (ATP synthase peripheral stalk subunit F6)
- ANKRD11 (ankyrin repeat domain 11)
- MAPK1IP1L (mitogen-activated protein kinase 1 interacting protein 1 like)
- WAPL (WAPL cohesin release factor)
- COPZ2 (coat protein complex I subunit zeta 2)
- GTPBP4 (GTP binding protein 4)
- CTDNEP1 (CTD nuclear envelope phosphatase 1)
- MAPKAP1 (MAPK associated protein 1)
- CUX1 (cut like homeobox 1)
- SUCLG2 (succinate-CoA ligase GDP-forming subunit beta)
- MAPRE1 (microtubule associated protein RP/EB family member 1)
- MRFAP1 (Morf4 family associated protein 1)
- EXT2 (exostosin glycosyltransferase 2)

Set: PMC5484972-main.nxml--CTCF_CTCF
Study: PMC5484972
